Organism: Homo sapiens
Source: Rat Genome Database disease ontology annotations
Evidence codes: EXP inferred from experiment; IAGP association of genotype and phenotype; IEP expression pattern; IMP mutant phenotype; ISS sequence or structural similarity

Genes annotated directly (21):
- ATP6AP1 (ATPase H+ transporting accessory protein 1): EXP from CTD PMID:26691987
- CD79B (CD79b molecule): treatment, IMP PMID:17374736
- EBF1 (EBF transcription factor 1): EXP from CTD PMID:24362818
- ATP6V1B2 (ATPase H+ transporting V1 subunit B2): EXP from CTD PMID:26691987
- KDSR (3-ketodihydrosphingosine reductase): EXP from CTD PMID:25526675; IAGP PMID:8417785
- RARRES1 (retinoic acid receptor responder 1): ISS from MouseDO
- MYD88 (MYD88 innate immune signal transduction adaptor): EXP from CTD PMID:24362818
- MTHFR (methylenetetrahydrofolate reductase): EXP from CTD PMID:16410450
- BCL10 (BCL10 immune signaling adaptor): IAGP from ClinVar
- KMT2D (lysine methyltransferase 2D): EXP from CTD PMID:24362818
- BCL2 (BCL2 apoptosis regulator): EXP from CTD PMID:12855623; IEP PMID:3287162 | susceptibility, IAGP PMID:16671111
- IRF4 (interferon regulatory factor 4): severity, IEP PMID:17296585
- TYMS (thymidylate synthetase): EXP from CTD PMID:16410450
- RRAGC (Ras related GTP binding C): EXP from CTD PMID:26691987
- TNFAIP3 (TNF alpha induced protein 3): EXP from CTD PMID:24362818
- EZH2 (enhancer of zeste 2 polycomb repressive complex 2 subunit): EXP from CTD PMID:24362818
- IFNA2 (interferon alpha 2): EXP from CTD PMID:12855623
- CREBBP (CREB binding lysine acetyltransferase): EXP from CTD PMID:24362818
- CD40 (CD40 molecule): susceptibility, IAGP PMID:20473910
- MTR (5-methyltetrahydrofolate-homocysteine methyltransferase): EXP from CTD PMID:16410450
- CD40LG (CD40 ligand): IMP PMID:25582824

Disease: follicular lymphoma
A B-cell lymphoma that is characterized as an indolent non-Hodgkin's lymphoma and has material basis in follicle center B-cells (centrocytes and centroblasts).
Identifier: DOID:0050873
Synonyms: BCL2 apoptosis regulator; Brill Symmers disease; Follicular Large Cell Lymphoma; follicular large-cell lymphomas; Follicular Lymphomas; Follicular Mixed Cell Lymphoma
Parent terms: is a B-cell lymphoma
